# LIM domain binding

Organism: Gallus gallus
Source: Gene Ontology annotations
Aspect: molecular function
Evidence codes: IEA electronic annotation; IPI physical interaction; ISS sequence or structural similarity

Binding to a LIM domain (for Lin-11 Isl-1 Mec-3) of a protein, a domain with seven conserved cysteine residues and a histidine, that binds two zinc ions and acts as an interface for protein-protein interactions.

Genes annotated directly (5):
- LDB2 (LIM domain binding 2): enables, IEA; ISS
- ACTN2 (actinin alpha 2): enables, IEA
- TBX5 (T-box 5): enables, IPI with PDLIM7 PMID:15302601
- LDB1 (LIM domain binding 1): enables, ISS
- ACTN1 (actinin, alpha 1): enables, IPI with CSRP1 (occurs in gizzard smooth muscle) PMID:9314536

Identifier: GO:0030274
Parent terms: is a protein domain specific binding
